Organism: Xenopus laevis
Source: Gene Ontology annotations
Aspect: biological process
Evidence codes: IMP mutant phenotype

Genes annotated directly (1):
- rdd3.L (riddle 3 L homeolog): acts upstream of or within, IMP PMID:18693808

GO term: dorsal aorta morphogenesis
The process in which the anatomical structures of the dorsal aorta are generated and organized. The dorsal aorta is a blood vessel in a single-pass circulatory system that carries oxygenated blood from the gills to the rest of the body. In a single-pass circulatory system blood passes once through the heart to supply the body once.
Identifier: GO:0035912
Parent terms: is a aorta morphogenesis; part of dorsal aorta development
